Organism: Homo sapiens
Source: GenCC gene-disease validity submissions

Genes (1):
- SOCS1 (suppressor of cytokine signaling 1): definitive (autosomal dominant, ClinGen) PMID:9341160 PMID:10490099; strong (autosomal dominant, Labcorp Genetics (formerly Invitae)) PMID:32853638 PMID:33087723; strong (autosomal dominant, PanelApp Australia) PMID:10490099 PMID:10490100

Disease: autoinflammatory syndrome with immunodeficiency
Identifier: MONDO:0800130
